Organism: Mus musculus
Source: TransmiR v3, ChIP-seq

Level 1: binding at a predicted promoter (96):
- mmu-mir-101c
- mmu-mir-106b
- mmu-mir-10a
- mmu-mir-1191b
- mmu-mir-12180
- mmu-mir-12187
- mmu-mir-12188
- mmu-mir-12194
- mmu-mir-12196
- mmu-mir-12197
- mmu-mir-12201
- mmu-mir-12202
- mmu-mir-12205
- mmu-mir-1224
- mmu-mir-126b
- mmu-mir-129-2
- mmu-mir-137
- mmu-mir-138-2
- mmu-mir-187
- mmu-mir-1893
- mmu-mir-1903
- mmu-mir-191
- mmu-mir-192
- mmu-mir-194-2
- mmu-mir-1945
- mmu-mir-1970b
- mmu-mir-1970c
- mmu-mir-203b
- mmu-mir-204
- mmu-mir-21c
- mmu-mir-25
- mmu-mir-26b
- mmu-mir-28a
- mmu-mir-3064
- mmu-mir-3073b
- mmu-mir-3075
- mmu-mir-3086
- mmu-mir-3089
- mmu-mir-30a
- mmu-mir-3473e
- mmu-mir-3569
- mmu-mir-3968
- mmu-mir-425
- mmu-mir-489
- mmu-mir-5110
- mmu-mir-5128
- mmu-mir-5135
- mmu-mir-5624
- mmu-mir-6236
- mmu-mir-6345
- mmu-mir-6347
- mmu-mir-6352
- mmu-mir-6374
- mmu-mir-6385
- mmu-mir-6405
- mmu-mir-6416
- mmu-mir-653
- mmu-mir-670
- mmu-mir-688
- mmu-mir-6902
- mmu-mir-6909
- mmu-mir-6919
- mmu-mir-6927
- mmu-mir-6930
- mmu-mir-695
- mmu-mir-6978
- mmu-mir-7001
- mmu-mir-7004
- mmu-mir-7011
- mmu-mir-7049
- mmu-mir-7057
- mmu-mir-7065
- mmu-mir-7077
- mmu-mir-7078
- mmu-mir-709
- mmu-mir-7117
- mmu-mir-7211
- mmu-mir-7212
- mmu-mir-7214
- mmu-mir-7215
- mmu-mir-762
- mmu-mir-7650
- mmu-mir-7653
- mmu-mir-7658
- mmu-mir-7659
- mmu-mir-7666
- mmu-mir-7674
- mmu-mir-7b
- mmu-mir-8097
- mmu-mir-8102
- mmu-mir-8111
- mmu-mir-8112
- mmu-mir-8119
- mmu-mir-8120
- mmu-mir-93
- mmu-mir-9768

Level 2: binding at a promoter supported by high-throughput data (117):
mmu-let-7e mmu-mir-125a mmu-mir-153 mmu-mir-155 mmu-mir-15a mmu-mir-16-1 mmu-mir-17 mmu-mir-186 mmu-mir-1896 mmu-mir-18a mmu-mir-190a mmu-mir-1927 mmu-mir-1929 mmu-mir-1931 mmu-mir-1933 mmu-mir-1950 mmu-mir-1960 mmu-mir-1962 mmu-mir-1967 mmu-mir-19a mmu-mir-19b-1 mmu-mir-200a mmu-mir-200b mmu-mir-203 mmu-mir-20a
mmu-mir-210 mmu-mir-2139 mmu-mir-21a mmu-mir-26a-2 mmu-mir-29b-2 mmu-mir-29c mmu-mir-3066 mmu-mir-3068 mmu-mir-3076 mmu-mir-3084-1 mmu-mir-3092 mmu-mir-3094 mmu-mir-3095 mmu-mir-345 mmu-mir-3473d mmu-mir-3473g mmu-mir-429 mmu-mir-491 mmu-mir-5122 mmu-mir-5124a mmu-mir-5130 mmu-mir-5131 mmu-mir-546 mmu-mir-5618 mmu-mir-5619
mmu-mir-5623 mmu-mir-574 mmu-mir-6359 mmu-mir-6371 mmu-mir-6387 mmu-mir-6399 mmu-mir-6400 mmu-mir-6402 mmu-mir-6418 mmu-mir-6516 mmu-mir-652 mmu-mir-6541 mmu-mir-664 mmu-mir-671 mmu-mir-6897 mmu-mir-6898 mmu-mir-6900 mmu-mir-6904 mmu-mir-6905 mmu-mir-692-1 mmu-mir-6928 mmu-mir-6938 mmu-mir-6940 mmu-mir-6942 mmu-mir-6951
mmu-mir-6955 mmu-mir-6958 mmu-mir-6959 mmu-mir-6964 mmu-mir-6967-1 mmu-mir-6967-2 mmu-mir-697 mmu-mir-6979 mmu-mir-6984 mmu-mir-6998 mmu-mir-7002 mmu-mir-7016 mmu-mir-7024 mmu-mir-7026 mmu-mir-7028 mmu-mir-7037 mmu-mir-7041 mmu-mir-7085 mmu-mir-7090 mmu-mir-719 mmu-mir-7227 mmu-mir-7231 mmu-mir-744 mmu-mir-7646 mmu-mir-7648
mmu-mir-7655 mmu-mir-7663 mmu-mir-7665 mmu-mir-7669 mmu-mir-7675 mmu-mir-7a-1 mmu-mir-802 mmu-mir-8092 mmu-mir-8098 mmu-mir-8103 mmu-mir-8104 mmu-mir-8107 mmu-mir-8114 mmu-mir-8117 mmu-mir-872 mmu-mir-92a-1 mmu-mir-99b

Transcription factor: Hnf1b (HNF1 homeobox B)
